Organism: Mus musculus
Source: Gene Ontology annotations
Aspect: molecular function
Evidence codes: EXP inferred from experiment; IBA biological aspect of ancestor; IDA direct assay; IEA electronic annotation; ISO sequence orthology; ISS sequence or structural similarity

Genes annotated directly (4):
- Prmt9 (protein arginine methyltransferase 9): enables, IEA; ISS; ISO
- Ndufaf7 (NADH:ubiquinone oxidoreductase complex assembly factor 7): enables, IEA; ISS; IBA; ISO
- Prmt7 (protein arginine N-methyltransferase 7): enables, IDA PMID:17048991; ISS; IEA; ISO
- Prmt5 (protein arginine N-methyltransferase 5): enables, EXP PMID:28263986; IEA; ISS; ISO

GO term: protein-arginine omega-N symmetric methyltransferase activity
Catalysis of the addition of a second methyl group to methylated peptidyl-arginine. Methylation is on the terminal nitrogen (omega nitrogen) residue that is not already methylated, resulting in symmetrical peptidyl-N(omega),N'(omega)-dimethyled arginine residues.
Identifier: GO:0035243
Synonyms: protein arginine omega-N symmetric methylase activity; protein arginine omega-N symmetric methyltransferase activity
Parent terms: is a protein-arginine N-methyltransferase activity
